GO term: lipid oxidation
Species: Xenopus laevis
Database: Gene Ontology annotations
Description: The removal of one or more electrons from a lipid, with or without the concomitant removal of a proton or protons, by reaction with an electron-accepting substance, by addition of oxygen or by removal of hydrogen.
Identifier: GO:0034440
Parent terms: is a lipid modification
Child terms with annotated genes: fatty acid oxidation (25)
Aspect: biological process
Evidence codes: IEA electronic annotation

Genes annotated directly (2):
- alox12b.S (arachidonate 12-lipoxygenase, 12R type S homeolog): acts upstream of or within, IEA
- alox5.L (arachidonate 5-lipoxygenase L homeolog): acts upstream of or within, IEA

Further genes annotated to more specific terms (25):
hadha.S, cpt2.L, acadm.L, acoxl.L, hadha.L, cpt2.S, hsd17b4.L, cpt1al.L, phyh.S, acox2.L, ilvbl, cpt1b.L, acadm.S, etfb.L, hacl1.L, acox1.S, ehhadh.S, acat1.S, phyh.L, acox3.L, acat1.L, acadvl.L, echs1.L, acox1.L, ech1.L
